# chromosome 5q deletion syndrome

Organism: Homo sapiens
Source: DISEASES (Jensen lab), knowledge channel; confidence from 1 to 5

A chromosomal deletion syndrome characterized by severe macrocytic anemia erythroid hypoplasia in the bone marrow, hypolobated micromegakaryocytes and that has material basis in somatic deletion of 1 allele of the RPS14, MIR145, MIR146A and/or DDX41 genes on chromosome 5q.

Genes annotated directly (3):
- hsa-miR-145-5p: confidence 5, MedlinePlus
- RPS14 (ribosomal protein S14): confidence 5, MedlinePlus
- hsa-miR-146a-5p: confidence 5, MedlinePlus

Identifier: DOID:0090016
Synonyms: 5q deletion syndrome; 5q- syndrome; 5q- syndrome, refractory macrocytic anemia due to 5q deletion; MYELODYSPLASTIC SYNDROME ASSOCIATED WITH ISOLATED DEL(5Q); myelodysplastic syndrome associated with isolated del(5q) chromosome abnormality
Parent terms: is a chromosomal deletion syndrome; is a macrocytic anemia
